Organism: Xenopus tropicalis
Source: Alliance of Genome Resources disease annotations
Evidence codes: IEA electronic annotation

Associated genes (1):
- gins3 (GINS complex subunit 3 (Psf3 homolog)): implicated via orthology, IEA based on GINS3 (Hsa)

Disease: Meier-Gorlin syndrome 9
A Meier-Gorlin syndrome that is characterized by short stature, microtia, and patellar hypoplasia or absence and that has material basis in homozygous or compound heterozygous mutation in the GINS3 gene on chromosome 16q21.
Identifier: DOID:0051069
Synonyms: MGORS9
Parent terms: is a autosomal recessive disease; is a Meier-Gorlin syndrome
